Organism: Drosophila melanogaster
Source: Alliance of Genome Resources disease annotations
Further genes annotated only to more specific terms: 1366
Evidence codes: IEA electronic annotation

Associated genes (264):
- Acam: implicated via orthology, IEA based on CMD1 (Sce)
- achi: implicated via orthology, IEA based on CUP9 (Sce)
- Akt: implicated via orthology, IEA based on akt-1 (Cel)
- Aldh7A1: implicated, CEA (P{UAS-Egfr.B}unspecified|P{KK109006}unspecified) PMID:30486822
- Alk: implicated, CEA (P{UAS-Alk.L}unspecified) PMID:32917927; CEC (P{UAS-Alk.L}unspecified) PMID:32917927 | implicated via orthology, IEA based on ALK (Hsa)
- aPKC: implicated, CEC (P{UAS-aPKC.ΔN}unspecified) PMID:25719210; CEA (P{UAS-aPKC.WT.CAAX}unspecified|P{GD4480}unspecified) PMID:25719210; CEA (P{UAS-hep.B}unspecified|P{UAS-aPKC.WT.CAAX}unspecified) PMID:25719210
- arm: implicated, CEA (P{UAS-arm.H47R.HA}unspecified) PMID:30315137
- Arpc4: implicated via orthology, IEA based on ARC19 (Sce)
- Atg4a: implicated via orthology, IEA based on ATG4 (Sce)
- Atg4b: implicated via orthology, IEA based on ATG4 (Sce)
- ato (atonal): implicated, CEA (P{UAS-Delta.D}unspecified|P{UAS-ato.ERD}unspecified) PMID:19243220; CEA (P{UAS-Delta.D}unspecified|P{UAS-ato.RNAi.J}unspecified) PMID:19243220
- Axn: implicated, CEA (Axn<V72R.KI>) PMID:26974125; CEA (P{UAS-Axn.FGmut.GFP}unspecified) PMID:22645652; CEA (Axn<L67P.KI>) PMID:26974125
- baz: implicated, CEA (baz<4>|P{UAS-Ras85D.V12}unspecified) PMID:14551319; CEA (baz<4>|P{UAS-Ras85D.V12.U}unspecified) PMID:36215479
- Bet5: implicated via orthology, IEA based on BET5 (Sce)
- bi: implicated, CEA (P{UAS-bi.P}unspecified) PMID:25344916 | implicated via orthology, IEA based on TBX2 (Hsa)
- brat: implicated, CEA (P{TRiP.HMS01121}unspecified) PMID:28912546
- brm: implicated via orthology, IEA based on SNF2 (Sce), swsn-4 (Cel)
- bsk: implicated, CEA (P{UAS-bsk.DN}unspecified|P{UAS-Delta.D}unspecified) PMID:19243220
- Bub3: implicated, CEA (P{UAS-p35.H}unspecified|P{GD9924}unspecified) PMID:28808034; CEA (P{GD9924}unspecified) PMID:37751744
- Cam: implicated via orthology, IEA based on CMD1 (Sce)
- Cand1: implicated via orthology, IEA based on cand-1 (Cel)
- car: implicated, CEA (P{UAS-Ras85D.V12}unspecified|P{UAS-car.RNAi}unspecified) PMID:20418542
- Cdc42: implicated, CEA (Cdc42<1>|P{UAS-Ras85D.V12}unspecified) PMID:14551319
- Cdk1: implicated via orthology, IEA based on CDC28 (Sce)
- Cdk2: implicated via orthology, IEA based on CDC28 (Sce)
- Cdk4: implicated via orthology, IEA based on cdk-4 (Cel)
- Cds: implicated via orthology, IEA based on CDS1 (Sce)
- CenB1A: implicated via orthology, IEA based on cnt-1 (Cel)
- CG10077: implicated via orthology, IEA based on DBP2 (Sce)
- CG11180: implicated via orthology, IEA based on PXR1 (Sce)
- CG11811: implicated via orthology, IEA based on GUK1 (Sce)
- CG13284: implicated via orthology, IEA based on IFA38 (Sce)
- CG13426: implicated via orthology, IEA based on SSS1 (Sce)
- CG14721: implicated via orthology, IEA based on THI80 (Sce)
- CG14805: implicated via orthology, IEA based on pro-1 (Cel)
- CG1598: implicated via orthology, IEA based on asna-1 (Cel)
- CG17768: implicated via orthology, IEA based on LSM4 (Sce)
- CG1894: implicated via orthology, IEA based on ESA1 (Sce)
- CG2614: implicated via orthology, IEA based on metl-13 (Cel)
- CG3149: implicated via orthology, IEA based on RFT1 (Sce)
- CG31809: implicated via orthology, IEA based on IFA38 (Sce)
- CG31810: implicated via orthology, IEA based on IFA38 (Sce)
- CG5916: implicated via orthology, IEA based on MSB3 (Sce)
- CG5938: implicated via orthology, IEA based on tag-266 (Cel)
- CG7379: implicated via orthology, IEA based on ing-3 (Cel)
- CG7724: implicated via orthology, IEA based on ERG26 (Sce)
- CG8545: implicated via orthology, IEA based on NOP2 (Sce)
- CG8860: implicated via orthology, IEA based on SSS1 (Sce)
- CG9961: implicated via orthology, IEA based on PGK1 (Sce)
- ci: implicated, CEA (P{UAS-ci.HA.-3P}unspecified|P{UAS-mGli2.MYC}unspecified) PMID:37554435; CEA (P{UAS-ci.HA.-3P}unspecified|P{NIG.9924R}unspecified) PMID:37554435 | implicated via orthology, IEA based on Gli2 (Mmu)
- cid: implicated via orthology, IEA based on CSE4 (Sce)
- cmet: implicated, CEA (P{UAS-p35.U}unspecified|P{NIG.6392R}unspecified) PMID:24626182
- cno: implicated, CEA (scrib<1>|cno<R2>) PMID:28619817
- Csk: implicated, CEC (Csk<unspecified>) PMID:24018644; CEA (Csk<Q156Stop>|P{UAS-Ras85D.V12}unspecified) PMID:23911328; CEA (Csk<unspecified>|P{UAS-Nek2.GFP}unspecified) PMID:24018644
- ct: implicated, CEA (P{UAS-Delta.D}unspecified|P{UAS-ct.RNAi.G}unspecified) PMID:22438831; CEA (P{UAS-ct.RNAi.G}unspecified) PMID:24316979
- ctrip: implicated via orthology, IEA based on UFD4 (Sce)
- CycE (Cyclin E): implicated, CEA (M{UAS-CycE.ORF.3xHA}unspecified) PMID:36704199; CEA (P{UAS-CycE.R}unspecified) PMID:36704199
- D2hgdh: implicated via orthology, IEA based on dhgd-1 (Cel)
- dco: implicated via orthology, IEA based on HRR25 (Sce)
- Delta (delta): implicated, CEC (P{UAS-Delta.D}unspecified) PMID:23263491; CEC (P{UAS-Delta.D}unspecified) PMID:22438831; CEA (P{UAS-Delta.D}unspecified|P{KK102144}unspecified) PMID:30144809; 15 more
- Dhdds: implicated via orthology, IEA based on RER2 (Sce)
- Dhfr: implicated via orthology, IEA based on DFR1 (Sce)
- Diap1: implicated, CEA (P{UAS-DIAP1.H}unspecified|P{UAS-hep.RNAi}unspecified) PMID:37934809
- Dim1: implicated via orthology, IEA based on DIB1 (Sce)
- dlg1: implicated, CEA (dlg1<14>|P{UAS-Ras85D.V12}unspecified) PMID:39341909; CEA (P{UAS-Ras85D.V12.U}unspecified|P{UAS-dlg1.RNAi.U}unspecified) PMID:34473940; CEA (P{UAS-Ras85D.V12}unspecified|P{GD4689}unspecified) PMID:25850672; 14 more
- Dna2: implicated via orthology, IEA based on DNA2 (Sce)
- DNAlig1: implicated via orthology, IEA based on CDC9 (Sce)
- dor: implicated, CEA (dor<8>|P{UAS-Ras85D.V12}unspecified) PMID:20418542; CEA (dor<C107>|P{UAS-Ras85D.V12}unspecified) PMID:20418542; CEA (dor<D185>|P{UAS-Ras85D.V12}unspecified) PMID:20418542
- Dsor1: implicated, CEA (P{UASp-Dsor1.D44G}unspecified) PMID:28049852; CEA (P{UASp-Dsor1.G128D}unspecified) PMID:37579140; CEA (P{UASp-Dsor1.Y130C}unspecified) PMID:28049852; 5 more
- dUTPase: implicated via orthology, IEA based on DUT1 (Sce)
- Eaf: implicated via orthology, IEA based on eaf-1 (Cel)
- Egfr: implicated, CEA (scrib<673>|P{Egfr.2.A887T.UAS}unspecified) PMID:32559195; CEA (P{UAS-Egfr.B}unspecified|P{UAS-mir-ban.U}unspecified) PMID:26853367; CEA (P{UAS-Egfr.B}unspecified|P{KK111691}unspecified) PMID:24980505; 3 more
- emei: implicated, CEA (P{UAS-Ras85D.V12}unspecified|P{GD3587}unspecified) PMID:31649333
- EndoU (Endoribonuclease U-specific): implicated via orthology, IEA based on endu-2 (Cel)
- ERR: implicated, CEA (ERR<1>|ERR<2>) PMID:21284981; CEA (ERR<1>) PMID:21284981; CEA (Df(3L)Exel6112|ERR<1>) PMID:21284981
- ex: implicated, CEA (ex<AP49>) PMID:16341207; CEA (ex<e1>|Mer<4>) PMID:16341207
- FeCH: implicated via orthology, IEA based on HEM15 (Sce)
- Fen1: implicated via orthology, IEA based on RAD27 (Sce)
- fh: implicated via orthology, IEA based on YFH1 (Sce)
- Flad1: implicated via orthology, IEA based on FAD1 (Sce)
- Flad2: implicated via orthology, IEA based on FAD1 (Sce)
- flw: implicated via orthology, IEA based on GLC7 (Sce)
- fmt: implicated, CEA (fmt<1>|P{UAS-Ras85D.V12}unspecified) PMID:28658615; CEA (fmt<1>|P{UAS-Ras85D.V12.U}unspecified) PMID:36215479
- Gdi: implicated via orthology, IEA based on GDI1 (Sce)
- Gli2: implicated, CEA (P{UAS-ci.HA.-3P}unspecified|P{UAS-mGli2.MYC}unspecified) PMID:37554435
- Gnpnat: implicated via orthology, IEA based on GNA1 (Sce)
- grp: implicated, CEA (P{UAS-p35.H}unspecified|P{GD4189}unspecified) PMID:24632609; CEA (P{UAS-p35.H}unspecified|P{KK108548}unspecified) PMID:24632609
- GstT1: implicated via orthology, IEA based on GSTT1 (Hsa)
- GstT2: implicated via orthology, IEA based on GSTT1 (Hsa)
- GstT3: implicated via orthology, IEA based on GSTT1 (Hsa)
- GstT4: implicated via orthology, IEA based on GSTT1 (Hsa)
- Hacd1: implicated via orthology, IEA based on PHS1 (Sce)
- hep: implicated, CEA (P{UAS-hep.B}unspecified|P{UAS-aPKC.WT.CAAX}unspecified) PMID:25719210; CEA (P{UAS-DIAP1.H}unspecified|P{UAS-hep.RNAi}unspecified) PMID:37934809
- hid (head involution defective): implicated, CEA (P{UAS-p35.H}unspecified|P{UAS-hid.U}unspecified) PMID:23306653
- Hipk: implicated, CEA (P{UAS-Hipk.HA}unspecified) PMID:33199523; CEA (P{UAS-Hipk.HA}unspecified) PMID:37854071; CEA (P{UAS-Hipk.HA}unspecified) PMID:29208636
- Hmbs: implicated via orthology, IEA based on HEM3 (Sce)
- hoip (hoi-polloi): implicated via orthology, IEA based on SNU13 (Sce)
- hop: implicated, CEA (P{Mae-UAS.6.11}hop<GG01333>) PMID:33948620; CEA (P{UAS-hop.Tum}unspecified|P{UAS-yki.S111A.S168A.S250A.V5}uns) PMID:34407411
- how: implicated via orthology, IEA based on gld-1 (Cel)
- hpo: implicated, CEA (hpo<42-47>) PMID:16341207; CEA (P{KK101704}unspecified) PMID:33203680; CEA (P{UAS-hpo.RNAi.U}unspecified) PMID:27425596
- Hsp83: implicated via orthology, IEA based on HSC82 (Sce)
- hth: implicated via orthology, IEA based on CUP9 (Sce)
- Idh: implicated, CEA (P{UAS-Idh.R195H.FLAG}unspecified) PMID:25398939; CEA (P{UAS-Idh.R163Q}unspecified) PMID:25398939
- Idi: implicated via orthology, IEA based on IDI1 (Sce)
- Iml1: implicated via orthology, IEA based on IML1 (Sce)
- Ing3: implicated via orthology, IEA based on ing-3 (Cel)
- Ing5: implicated via orthology, IEA based on ing-3 (Cel)
- InR: implicated, CEA (P{UAS-InR.Exel}unspecified) PMID:39161732
- Kank: implicated via orthology, IEA based on vab-19 (Cel)
- Karybeta3 (Karyopherin beta 3): implicated via orthology, IEA based on PSE1 (Sce)
- Kmn1: implicated, CEA (P{KK111826}unspecified|P{UAS-p35.U}unspecified) PMID:24626182
- l(2)gl: implicated, CEC (l(2)gl<4>|P{UAS-Ras85D.V12}unspecified) PMID:28658615; CEC (l(2)gl<4>|P{UAS-Ras85D.V12}unspecified) PMID:24162658; CEA (l(2)gl<4>|P{UAS-Ras85D.V12}unspecified) PMID:24136228; 18 more
- Lkb1: implicated, CEA (P{TRiP.GL00019}unspecified|P{UAS-yki.U}unspecified) PMID:32111652; CEA (P{TRiP.HMS01351}unspecified|P{UAS-yki.U}unspecified) PMID:32111652; CEA (P{KK108675}unspecified|P{UAS-yki.U}unspecified) PMID:32111652; 1 more
- lola: implicated, CEA (P{GSV1}GS88A8) PMID:21224847; CEA (P{GSV1}GS88A8|P{UAS-Delta.D}unspecified) PMID:16437107; CEA (P{GSV1}GS88A8|P{UAS-Delta.D}unspecified) PMID:19243220; 9 more
- lsn: implicated, CEA (lsn<5F3-8>) PMID:19132102
- lwr: implicated via orthology, IEA based on UBC9 (Sce)
- M6: implicated, CEC (M6<W186stop>|P{UAS-Ras85D.V12.U}unspecified) PMID:30061406
- mad2: implicated, CEA (P{TRiP.GLC01381}unspecified) PMID:33948620
- mahe: implicated via orthology, IEA based on DBP2 (Sce)
- Mef2 (Myocyte enhancer factor 2): implicated, CEA (P{UAS-N.ICN}unspecified|P{UAS-Mef2.U}unspecified) PMID:32946989
- mei-41: implicated, CEA (P{UAS-p35.H}unspecified|P{GD4258}unspecified) PMID:24632609; CEA (P{UAS-p35.H}unspecified|P{KK101792}unspecified) PMID:24632609; CEA (mei-41<unspecified>|wts<x1>) PMID:15333582; 1 more
- mei-9: implicated via orthology, IEA based on RAD1 (Sce)
- Mer: implicated, CEA (ex<e1>|Mer<4>) PMID:16341207
- mew: implicated via orthology, IEA based on ina-1 (Cel)
- mgr: implicated via orthology, IEA based on PAC10 (Sce)
- mir-8: implicated, CEC (mir-8<Δ2>|Df(2R)mir-8<Δ3>) PMID:21224847; CEA (P{UAS-Egfr.B}unspecified|P{UAS-mir-8.U}unspecified) PMID:26853367; CEA (mir-8<Δ2>|Df(2R)mir-8<Δ3>) PMID:21224847
- mir-ban: implicated, CEA (PBac{SAstopDsRed}LL00467|P{UAS-EGFP-mir-ban.C}unspecified) PMID:34780467; CEA (P{UAS-Egfr.B}unspecified|P{UAS-mir-ban.U}unspecified) PMID:26853367
- mira: implicated, CEA (mira<ZZ176>) PMID:21205669
- Mo25 (Mo25): implicated via orthology, IEA based on HYM1 (Sce)
- mor (moira): implicated via orthology, IEA based on swsn-1 (Cel)
- Mps1: implicated, CEA (P{TRiP.GL00184}unspecified) PMID:33948620; CEA (P{TRiP.HMS01546}unspecified) PMID:33948620
- Msh6: implicated via orthology, IEA based on MSH6 (Sce)
- mTor: implicated via orthology, IEA based on TOR1 (Sce)
- mud (mushroom body defect): implicated, CEA (P{UAS-p35.H}unspecified|P{TRiP.HMS01458}unspecified) PMID:28808034; CEA (P{UAS-Ras85D.V12}unspecified|P{TRiP.HMS01458}unspecified) PMID:28808034; CEA (P{UAS-Ras85D.V12}unspecified|P{TRiP.JF02911}unspecified) PMID:28808034
- Mvk: implicated via orthology, IEA based on ERG12 (Sce)
- Myc: implicated, CEA (P{αTub84B(FRT.Myc)GAL4.Bb}unspecified) PMID:24561262; CEA (P{αTub84B(FRT.Myc)GAL4.Bb}unspecified) PMID:26287461; CEA (P{GD1419}unspecified) PMID:32029551; 7 more
- mys: implicated via orthology, IEA based on pat-3 (Cel)
- N: implicated, CEA (P{GD14477}unspecified) PMID:33948620; CEA (P{UAS-N.V5}unspecified) PMID:39161732; CEA (P{UAS-Ras85D.V12}unspecified|P{UAS-N.RNAi.P}unspecified) PMID:33972730; 7 more | implicated via orthology, IEA based on glp-1 (Cel)
- Ndc80: implicated via orthology, IEA based on NDC80 (Sce)
- Nek2: implicated, CEA (P{UAS-Nek2.GFP}unspecified|P{UAS-Ret.MEN2B}unspecified) PMID:24018644; CEA (Csk<unspecified>|P{UAS-Nek2.GFP}unspecified) PMID:24018644; CEA (P{UAS-Nek2.GFP}unspecified) PMID:24018644
- Nf-YA: implicated via orthology, IEA based on nfya-1 (Cel)
- Nipped-B: implicated via orthology, IEA based on SCC2 (Sce)
- Not1: implicated, CEA (P{UAS-Delta.D}unspecified|P{GD9640}unspecified) PMID:30144809
- Not3 (CCR4-NOT transcription complex subunit 3): implicated, CEA (P{UAS-Delta.D}unspecified|P{KK102144}unspecified) PMID:30144809; CEA (P{UAS-Delta.D}unspecified|P{GD4068}unspecified) PMID:30144809
- Nprl2: implicated via orthology, IEA based on NPR2 (Sce)
- Nprl3: implicated via orthology, IEA based on NPR3 (Sce)
- nst: implicated via orthology, IEA based on PCM1 (Sce)
- okr: implicated, CEA (P{UAS-p35.H}unspecified|P{KK107487}unspecified) PMID:24632609; CEC (P{KK107487}unspecified) PMID:24632609
- osa: implicated via orthology, IEA based on let-526 (Cel)
- p53: implicated, CEA (P{UAS-Myc.Z}unspecified|P{UAS-Ras85D(G12D).UAS-p53(shRNA)}un) PMID:38721669; CEA (P{UAS-Myc.Z}unspecified|P{GD4483}unspecified) PMID:38721669; CEA (TI{TI}p53<-ns>|p53<TM3>|PBac{hTP53.R175H}unspecified) PMID:26996664; 6 more | implicated via orthology, IEA based on TP53 (Hsa), tp53 (Dre)
- parvin: implicated, CEC (P{UASp-parvin.WT.mGFP6}unspecified) PMID:23077599; CEA (P{UASp-parvin.WT.mGFP6}unspecified) PMID:23077599
- Pc: implicated, CEA (Pc<15>) PMID:19749759
- Pgk: implicated via orthology, IEA based on PGK1 (Sce)
- ph-d: implicated, CEA (ph-p<505>|ph-d<505>) PMID:30120247; CEA (ph-p<505>|ph-d<505>) PMID:19749759; CEA (P{GD17399}unspecified) PMID:38888809; 1 more
- ph-p: implicated, CEA (ph-p<505>|ph-d<505>) PMID:30120247; CEA (ph-p<505>|ph-d<505>) PMID:19749759; CEA (P{GD17399}unspecified) PMID:38888809; 3 more
- Pi3K92E: implicated, CEA (P{Dp110-CAAX}unspecified) PMID:34492006; CEA (P{UAS-cRaf1.gof}unspecified|P{Dp110-CAAX}unspecified) PMID:37934809; CEA (P{Dp110-CAAX}unspecified) PMID:37934809; 1 more
- Pif1: implicated via orthology, IEA based on PIF1 (Sce)
- PIG-Z: implicated via orthology, IEA based on SMP3 (Sce)
- pins: implicated, CEA (pins<P62>|pins<P89>) PMID:21205669
- PIP4K: implicated via orthology, IEA based on MSS4 (Sce)
- PIP5K59B: implicated via orthology, IEA based on MSS4 (Sce)
- Pis: implicated via orthology, IEA based on PIS1 (Sce)
- pnut: implicated, CEA (P{UAS-Ras85D.V12}unspecified|P{GD1512}unspecified) PMID:29719260; CEA (P{GD1512}unspecified|P{KK101055}unspecified) PMID:29719260; CEA (P{UAS-yki}unspecified|P{GD1512}unspecified) PMID:29719260
- PolD2: implicated via orthology, IEA based on POL31 (Sce)
- PolE1: implicated via orthology, IEA based on POL2 (Sce)
- Polr2G: implicated via orthology, IEA based on RPB7 (Sce)
- Pop2: implicated, CEA (P{UAS-Delta.D}unspecified|P{GD12804}unspecified) PMID:30144809
- Pp1-13C: implicated via orthology, IEA based on GLC7 (Sce)
- Pp1-87B: implicated via orthology, IEA based on GLC7 (Sce)
- Pp1-Y2: implicated via orthology, IEA based on GLC7 (Sce)
- Pp1alpha-96A: implicated via orthology, IEA based on GLC7 (Sce)
- Ppat-Dpck: implicated via orthology, IEA based on CAB4 (Sce)
- Ppcs (Phosphopantothenoylcysteine synthetase): implicated via orthology, IEA based on CAB2 (Sce)
- PpV: implicated, CEA (PpV<Δ1>|P{UAS-Ras85D.V12}unspecified) PMID:28658615; CEA (P{UAS-Ras85D.V12}unspecified|P{GD7532}unspecified) PMID:28658615
- pros: implicated, CEA (pros<17>) PMID:21205669
- Prosalpha6: implicated via orthology, IEA based on PRE5 (Sce)
- Prosalpha6T: implicated via orthology, IEA based on PRE5 (Sce)
- Prosbeta3: implicated via orthology, IEA based on PUP3 (Sce)
- psq: implicated, CEA (P{GSV1}GS88A8) PMID:21224847; CEA (P{GSV1}GS88A8|P{UAS-Delta.D}unspecified) PMID:16437107; CEA (P{GSV1}GS88A8|P{UAS-Delta.D}unspecified) PMID:19243220; 10 more
- Pten: implicated, CEA (P{KK109278}unspecified) PMID:32599686; CEA (P{UAS-Ras85B.Act}unspecified|P{TRiP.HMS00044}unspecified|P{T) PMID:33591981; CEA (Pten<117>) PMID:33761355; 1 more | implicated via orthology, IEA based on daf-18 (Cel)
- Ptip: implicated, CEA (Ptip<3804>|P{UAS-Ras85D.V12.U}unspecified) PMID:33742110
- Ptp61F: implicated, CEA (Ptp61F<Δ>|P{UAS-Ras85D.V12.U}unspecified) PMID:36384105; CEC (P{TRiP.HMS00421}unspecified) PMID:36384105
- Pvr (PDGF- and VEGF-receptor related): implicated, CEA (P{UASp-Pvr.λ}unspecified) PMID:37934809; CEA (P{UASp-Pvr.λ}unspecified) PMID:34473940
- Rab5: implicated, CEA (P{GD10492}unspecified) PMID:24096487; CEA (PBac{SAstopDsRed}LL00467|P{UAS-EGFP-mir-ban.C}unspecified) PMID:34780467; CEA (Rab5<2>) PMID:30619451; 1 more
- Rabex-5: implicated, CEA (Rabex-5<3672>|P{UAS-Ras85D.V12.U}unspecified) PMID:36384105
- Raf: implicated, CEA (P{UAS-Raf.gof}unspecified) PMID:31338879; CEA (P{UAS-Raf.gof}unspecified) PMID:35437864; CEA (P{Hsp70-Draf.gof}unspecified) PMID:33940033; 6 more | implicated via orthology, IEA based on RAF1 (Hsa)
- Ras85D: implicated, CEA (P{UAS-Ras85D.V12}unspecified|P{GD3587}unspecified) PMID:31649333; CEA (P{UAS-Ras85D.V12}unspecified|P{UAS-p35.H}unspecified) PMID:37795097; CEA (P{UAS-FH-Ras85D.G12V}unspecified) PMID:32559233; 106 more | implicated via orthology, IEA based on HRAS (Hsa), KRAS (Hsa), let-60 (Cel)
- Rbf: implicated, CEA (P{TRiP.HMS03004}unspecified) PMID:33591981; CEA (P{UAS-Ras85B.Act}unspecified|P{TRiP.HMS00044}unspecified|P{T) PMID:33591981; CEA (P{UAS-Rbf.Δ728-786}unspecified) PMID:25496208; 2 more
- rdx (roadkill): implicated, CEA (P{UAS-ci.HA.-3P}unspecified|P{NIG.9924R}unspecified) PMID:37554435
- Ret: implicated, CEA (P{UAS-Nek2.GFP}unspecified|P{UAS-Ret.MEN2B}unspecified) PMID:24018644; CEC (P{GMR-Ret.MEN2B}unspecified) PMID:22890320; CEA (P{UAS-Ret.MEN2B}unspecified) PMID:22678283; 1 more
- Rfk: implicated via orthology, IEA based on FMN1 (Sce)
- Rga: implicated, CEA (P{UAS-Delta.D}unspecified|P{TRiP.GL00386}unspecified) PMID:30144809
- RhoBTB: implicated, CEA (P{TRiP.HMC03199}unspecified|P{UAS-yki.U}unspecified) PMID:32111652; CEA (P{UAS-yki.U}unspecified|P{VSH330130}unspecified) PMID:32111652
- RhoGEF2: implicated, CEA (P{KK101128}unspecified|P{UASp-Stat92E.ΔNΔC}unspecified|P{TRi) PMID:27584724; CEA (P{UAS-Raf.gof}unspecified|P{UAS-DRhoGEF2.RE}unspecified) PMID:23324326; CEA (P{UAS-Ras85D.G12V}unspecified|P{UAS-DRhoGEF2.RE}unspecified) PMID:23324326
- rl: implicated, CEA (P{UAS-rl.D334N.T}unspecified) PMID:31296562; CEA (scrib<1>|P{UAS-rl.D334N.K}unspecified) PMID:31740452; CEA (scrib<1>|P{UAS-rl.R80S.D334N}unspecified) PMID:31740452; 1 more | implicated via orthology, IEA based on mpk-1 (Cel)
- Rm62: implicated via orthology, IEA based on DBP2 (Sce)
- Roc1a: implicated via orthology, IEA based on HRT1 (Sce)
- Roc1b: implicated via orthology, IEA based on HRT1 (Sce)
- rod: implicated, CEA (P{UAS-p35.H}unspecified|P{GD8768}unspecified) PMID:28808034
- Rok: implicated, CEA (P{UAS-Ras85D.G12V}unspecified|P{UAS-Rok.CAT}unspecified) PMID:23324326
- Rox8: implicated, CEA (P{UAS-Ras85D.V12}unspecified|P{GD11645}unspecified) PMID:33203680
- RpL27A: implicated, CEA (RpL27A<1>|P{GD4047}unspecified) PMID:25762498
- RpL30: implicated via orthology, IEA based on RPL30 (Sce)
- Rpn5: implicated via orthology, IEA based on RPN5 (Sce)
- Rpt1: implicated via orthology, IEA based on RPT1 (Sce)
- Rpt6 (Regulatory particle triple-A ATPase 6): implicated via orthology, IEA based on RPT6 (Sce)
- Rpt6R: implicated via orthology, IEA based on RPT6 (Sce)
- sav: implicated, CEA (P{UAS-sav.RNAi.U}unspecified) PMID:27425596; CEA (sav<3>) PMID:36215479; CEA (sav<3>) PMID:36384105
- Sce: implicated, CEA (Sce<1>) PMID:19749759
- scrib: implicated, CEA (scrib<1>|P{UAS-Ras85D.V12}unspecified) PMID:26398940; CEA (P{KK101128}unspecified|P{UASp-Stat92E.ΔNΔC}unspecified|P{TRi) PMID:27584724; CEA (scrib<673>|P{Egfr.2.A887T.UAS}unspecified) PMID:32559195; 38 more | implicated via orthology, IEA based on SCRIB (Hsa)
- sdt: implicated, CEA (sdt<XN>|P{UAS-Ras85D.V12}unspecified) PMID:14551319
- Sec61gamma: implicated via orthology, IEA based on SSS1 (Sce)
- Set2: implicated, CEA (Set2<E741Q-2>) PMID:38290049; CEA (Set2<E741Q-4>) PMID:38290049; CEA (Set2<E741Q-10>) PMID:38290049; 1 more
- shg: implicated, CEA (P{UAS-shg.CAD}unspecified) PMID:25344916; CEA (P{UAS-shg.CAD<i>}unspecified) PMID:25344916
- Shmt: implicated, CEA (P{GD8851}unspecified) PMID:37183313
- shot: implicated, CEA (P{TRiP.GL01286}unspecified) PMID:31882643
- sima: implicated via orthology, IEA based on hif-1 (Cel)
- Sin3A: implicated, CEA (P{KK100700}unspecified) PMID:22890320
- sktl: implicated via orthology, IEA based on MSS4 (Sce)
- snama: implicated via orthology, IEA based on MPE1 (Sce)
- Sod2: implicated via orthology, IEA based on SOD2 (Sce)
- spel1 (spellchecker1): implicated via orthology, IEA based on MSH2 (Sce)
- spidey: implicated via orthology, IEA based on IFA38 (Sce)
- sqh: implicated, CEA (P{UAS-Ras85D.G12V}unspecified|P{UAS-sqh.E20E21.C}unspecified) PMID:23324326
- Src64B: implicated, CEA (P{UAS-Ras85D.V12}unspecified|P{UAS-Src64B.C}unspecified) PMID:34324859; CEA (P{UAS-Src64B.C}unspecified) PMID:34324859
- Ssrp (Structure specific recognition protein): implicated via orthology, IEA based on POB3 (Sce)
- Stat92E: implicated, CEA (P{KK101128}unspecified|P{UASp-Stat92E.ΔNΔC}unspecified|P{TRi) PMID:27584724
- Su(Tpl) (Suppressor of Triplolethal): implicated via orthology, IEA based on ell-1 (Cel)
- Sumo: implicated via orthology, IEA based on SMT3 (Sce)
- Syx7: implicated, CEA (P{GD2767}unspecified) PMID:34610327; CEA (Syx7<3119>|P{UAS-Ras85D.V12.U}unspecified) PMID:36384105
- Tace: implicated, CEC (P{UAS-Ras85D.V12}unspecified|P{UAS-Tace.RNAi.S}unspecified) PMID:25411211
- Tao: implicated, CEA (P{UAS-Tao.RNAi.U}unspecified) PMID:27425596
- tefu: implicated via orthology, IEA based on TEL1 (Sce)
- THG: implicated via orthology, IEA based on THG1 (Sce)
- Tip60: implicated via orthology, IEA based on ESA1 (Sce)
- Tm1: implicated via orthology, IEA based on TPM4 (Hsa)
- Tm2 (Tropomyosin 2): implicated via orthology, IEA based on TPM4 (Hsa)
- tomboy20: implicated, CEA (M{UAS-tomboy20.ORF.3xHA.GW}unspecified) PMID:32781577
- Top1: implicated via orthology, IEA based on TOP1 (Sce)
- Top2: implicated via orthology, IEA based on TOP2 (Sce)
- Tpi: implicated via orthology, IEA based on TPI1 (Sce)
- Ts: implicated, CEA (P{GD14742}unspecified) PMID:37183313
- TSG101: implicated, CEA (P{EPgy2}TSG101<P26>|P{UAS-Ras85D.V12.U}unspecified) PMID:36384105; CEA (TSG101<2>) PMID:28092921
- Tsp26A: implicated via orthology, IEA based on tsp-12 (Cel)
- Tsp5D: implicated via orthology, IEA based on tsp-21 (Cel)
- Tti1: implicated via orthology, IEA based on TTI1 (Sce)
- ttm2: implicated, CEA (M{UAS-ttm2.ORF.3xHA.GW}unspecified) PMID:32781577
- twin: implicated, CEA (P{UAS-Delta.D}unspecified|P{KK108897}unspecified) PMID:30144809
- TyrRS: implicated via orthology, IEA based on TYS1 (Sce)
- Ube3a: implicated via orthology, IEA based on UBE3A (Hsa)
- UGP: implicated via orthology, IEA based on UGP1 (Sce)
- upd1: implicated, CEA (P{UAS-Ras85D.V12}unspecified|P{UAS-upd1.U}unspecified) PMID:20072127; CEA (P{UAS-Ras85D.V12}unspecified|P{UAS-upd1.U}unspecified|P{UAS-) PMID:20072127
- upd2: implicated, CEA (P{UAS-Ras85D.V12}unspecified|P{UAS-upd2.U}unspecified) PMID:20072127; CEA (P{UAS-Ras85D.V12}unspecified|P{UAS-upd1.U}unspecified|P{UAS-) PMID:20072127
- upd3: implicated, CEA (P{UAS-Ras85D.V12}unspecified|P{UAS-upd1.U}unspecified|P{UAS-) PMID:20072127; CEA (P{UAS-Ras85D.V12}unspecified|P{UAS-upd3.U}unspecified) PMID:20072127; CEA (P{UAS-upd3.U}unspecified) PMID:34407411
- Vha44 (Vacuolar H[+] ATPase 44kD subunit): implicated, CEA (P{UAS-Vha44.P}unspecified) PMID:23335205; CEA (P{UAS-Vha44-HA}unspecified) PMID:23335205
- vis: implicated via orthology, IEA based on CUP9 (Sce)
- vnd: implicated via orthology, IEA based on ceh-22 (Cel)
- Vps16A: implicated, CEA (P{UAS-Ras85D.V12}unspecified|P{UAS-Vps16A.RNAi.WIZ}unspecifi) PMID:20418542
- Vps25: implicated, CEA (P{lacW}Vps25<k08904>) PMID:28092921; CEA (Vps25<N55>) PMID:19132102
- Vps36: implicated, CEA (Vps36<2586>|P{UAS-Ras85D.V12.U}unspecified) PMID:36384105; CEA (P{lacW}Vps36<L5212>) PMID:19132102
- wdb: implicated via orthology, IEA based on pptr-1 (Cel)
- wts: implicated, CEA (wts<x1>) PMID:36215479; CEA (P{KK101055}unspecified) PMID:36215479; CEA (P{GD1512}unspecified|P{KK101055}unspecified) PMID:29719260; 9 more
- Wwox: implicated, CEA (P{KK108459}unspecified) PMID:26390919; CEA (P{GD12175}unspecified) PMID:26390919
- yki: implicated, CEA (P{UAS-yki.S168A.GFP.HA}unspecified) PMID:33558728; CEA (P{UAS-yki.S111A.S168A.S250A.V5}unspecified) PMID:34078667; CEA (P{TRiP.GL00019}unspecified|P{UAS-yki.U}unspecified) PMID:32111652; 27 more

Shown not to apply (5):
- arm : not implicated, CEA (P{UAS-arm.H47A.HA}unspecified) PMID:30315137
- p53 : not implicated, CEA (P{UAS-p53.H159N.Ex}unspecified|P{GD1512}unspecified) PMID:29719260
- pnut : not implicated, CEA (P{UAS-p53.H159N.Ex}unspecified|P{GD1512}unspecified) PMID:29719260
- Ras85D : not implicated, CEA (P{UAS-Ras85D.V12}unspecified|P{UAS-hS100A4.Δ2}unspecified) PMID:27927689
- rl : not implicated, CEA (P{UAS-rl.E335K.T}unspecified) PMID:31296562

Disease: cancer
A disease of cellular proliferation that is malignant and primary, characterized by uncontrolled cellular proliferation, local cell invasion and metastasis.
Identifier: DOID:162
Synonyms: cancers; malignant neoplasm; malignant tumor; primary cancer
Parent terms: is a disease of cellular proliferation
Child terms with annotated genes: organ system cancer (1447); cell type cancer (1037)
